Organism: Homo sapiens
Source: Human Protein Atlas

Genes (104):
- ENSG00000289697: (cell type enhanced, 1.5 nCPM)
- RASSF6 (Ras association domain family member 6): (cell type enhanced, 230.9 nCPM)
- THSD4 (thrombospondin type 1 domain containing 4): (cell type enhanced, 1633.6 nCPM)
- TG (thyroglobulin): (cell type enhanced, 129.9 nCPM)
- HOXD10 (homeobox D10): (cell type enhanced, 77.9 nCPM)
- RASSF10 (Ras association domain family member 10): (cell type enhanced, 10.8 nCPM)
- H2BC18 (H2B clustered histone 18): (cell type enhanced, 76.7 nCPM)
- HOXD13 (homeobox D13): (cell type enhanced, 17.7 nCPM)
- JAG2 (jagged canonical Notch ligand 2): (cell type enhanced, 38.8 nCPM)
- WNT6 (Wnt family member 6): (cell type enhanced, 15.0 nCPM)
- SCNN1G (sodium channel epithelial 1 subunit gamma): (cell type enhanced, 103.4 nCPM)
- OR7C1 (olfactory receptor family 7 subfamily C member 1): (cell type enhanced, 28.9 nCPM)
- HOXA13 (homeobox A13): (cell type enhanced, 26.5 nCPM)
- H2BC5 (H2B clustered histone 5): (cell type enhanced, 287.7 nCPM)
- WNT3A (Wnt family member 3A): (cell type enhanced, 10.8 nCPM)
- HOXA10 (homeobox A10): (cell type enhanced, 1.2 nCPM)
- PCDH8 (protocadherin 8): (cell type enhanced, 6.3 nCPM)
- CPA6 (carboxypeptidase A6): (cell type enhanced, 683.9 nCPM)
- FAT2 (FAT atypical cadherin 2): (cell type enhanced, 55.9 nCPM)
- HOXA11 (homeobox A11): (cell type enhanced, 9.6 nCPM)
- CDH22 (cadherin 22): (cell type enhanced, 28.6 nCPM)
- WNT5B (Wnt family member 5B): (cell type enhanced, 217.3 nCPM)
- LAYN (layilin): (cell type enhanced, 34.9 nCPM)
- CROT (carnitine O-octanoyltransferase): (cell type enhanced, 148.5 nCPM)
- TP63 (tumor protein p63): (cell type enhanced, 387.2 nCPM)
- PRAC2 (PRAC2 small nuclear protein): (cell type enhanced, 10.5 nCPM)
- MPPED2 (metallophosphoesterase domain containing 2): (cell type enhanced, 536.9 nCPM)
- TNFSF15 (TNF superfamily member 15): (cell type enhanced, 25.3 nCPM)
- CLVS2 (clavesin 2): (cell type enhanced, 54.4 nCPM)
- PLAT (plasminogen activator, tissue type): (cell type enhanced, 174.1 nCPM)
- FLRT3 (fibronectin leucine rich transmembrane protein 3): (cell type enhanced, 168.0 nCPM)
- NTN4 (netrin 4): (cell type enhanced, 362.9 nCPM)
- C1orf21 (chromosome 1 open reading frame 21): (cell type enhanced, 618.1 nCPM)
- ENSG00000267618: (cell type enhanced, 1.2 nCPM)
- MAOA (monoamine oxidase A): (cell type enhanced, 402.5 nCPM)
- SLC1A5 (solute carrier family 1 member 5): (cell type enhanced, 157.5 nCPM)
- ZNF816 (zinc finger protein 816): (cell type enhanced, 1.5 nCPM)
- DLK2 (delta like non-canonical Notch ligand 2): (cell type enhanced, 50.8 nCPM)
- SLITRK6 (SLIT and NTRK like family member 6): (cell type enhanced, 37.0 nCPM)
- PI15 (peptidase inhibitor 15): (cell type enhanced, 187.0 nCPM)
- ELAC1 (elaC ribonuclease Z 1): (cell type enhanced, 1.2 nCPM)
- FOXQ1 (forkhead box Q1): (cell type enhanced, 82.1 nCPM)
- COL7A1 (collagen type VII alpha 1 chain): (cell type enhanced, 64.3 nCPM)
- KRT15 (keratin 15): (cell type enhanced, 1586.7 nCPM)
- STON1-GTF2A1L (STON1-GTF2A1L readthrough): (cell type enhanced, 13.8 nCPM)
- EYA2 (EYA transcriptional coactivator and phosphatase 2): (cell type enhanced, 546.5 nCPM)
- LFNG (LFNG O-fucosylpeptide 3-beta-N-acetylglucosaminyltransferase): (cell type enhanced, 34.9 nCPM)
- NLGN4Y (neuroligin 4 Y-linked): (cell type enhanced, 217.7 nCPM)
- PCDH7 (protocadherin 7): (cell type enhanced, 863.1 nCPM)
- LTBP2 (latent transforming growth factor beta binding protein 2): (cell type enhanced, 57.7 nCPM)
- LPAR3 (lysophosphatidic acid receptor 3): (cell type enhanced, 49.6 nCPM)
- HOXD11 (homeobox D11): (cell type enhanced, 12.9 nCPM)
- SP8 (Sp8 transcription factor): (group enriched, 15.6 nCPM)
- SCUBE2 (signal peptide, CUB domain and EGF like domain containing 2): (cell type enhanced, 101.6 nCPM)
- NPPC (natriuretic peptide C): (cell type enhanced, 13.8 nCPM)
- MCC (MCC regulator of Wnt signaling pathway): (cell type enhanced, 513.8 nCPM)
- MMP13 (matrix metallopeptidase 13): (cell type enhanced, 3.3 nCPM)
- COL4A6 (collagen type IV alpha 6 chain): (cell type enhanced, 278.1 nCPM)
- IRX5 (iroquois homeobox 5): (cell type enhanced, 44.5 nCPM)
- MME (membrane metalloendopeptidase): (cell type enhanced, 283.8 nCPM)
- SLC14A1 (solute carrier family 14 member 1 (Kidd blood group)): (cell type enhanced, 150.3 nCPM)
- EDN2 (endothelin 2): (cell type enhanced, 85.4 nCPM)
- ADAMTSL3 (ADAMTS like 3): (cell type enhanced, 235.1 nCPM)
- TBX3 (T-box transcription factor 3): (cell type enhanced, 211.0 nCPM)
- MEGF6 (multiple EGF like domains 6): (cell type enhanced, 50.2 nCPM)
- ENSG00000282988: (cell type enhanced, 88.4 nCPM)
- GABRE (gamma-aminobutyric acid type A receptor subunit epsilon): (cell type enhanced, 70.6 nCPM)
- HSD17B13 (hydroxysteroid 17-beta dehydrogenase 13): (cell type enhanced, 42.1 nCPM)
- GJA1 (gap junction protein alpha 1): (cell type enhanced, 192.1 nCPM)
- SEMA3F (semaphorin 3F): (cell type enhanced, 45.1 nCPM)
- SEMG1 (semenogelin 1): (cell type enhanced, 1.8 nCPM)
- ZNF888 (zinc finger protein 888): (cell type enhanced, 29.2 nCPM)
- NGFR (nerve growth factor receptor): (cell type enhanced, 43.9 nCPM)
- FZD1 (frizzled class receptor 1): (cell type enhanced, 46.3 nCPM)
- PRR16 (proline rich 16): (cell type enhanced, 160.5 nCPM)
- EBF4 (EBF transcription factor 4): (cell type enhanced, 58.0 nCPM)
- HOXA5 (homeobox A5): (cell type enhanced, 3.9 nCPM)
- CCDC60 (coiled-coil domain containing 60): (cell type enhanced, 96.5 nCPM)
- DDIT4 (DNA damage inducible transcript 4): (cell type enhanced, 903.1 nCPM)
- IRX3 (iroquois homeobox 3): (cell type enhanced, 136.8 nCPM)
- FZD10 (frizzled class receptor 10): (cell type enhanced, 6.6 nCPM)
- PCP4L1 (Purkinje cell protein 4 like 1): (cell type enhanced, 55.6 nCPM)
- COL4A5 (collagen type IV alpha 5 chain): (cell type enhanced, 621.4 nCPM)
- HOXB13 (homeobox B13): (cell type enhanced, 26.5 nCPM)
- ZSCAN4 (zinc finger and SCAN domain containing 4): (cell type enhanced, 1.5 nCPM)
- CYP24A1 (cytochrome P450 family 24 subfamily A member 1): (cell type enhanced, 17.4 nCPM)
- GAS1 (growth arrest specific 1): (cell type enhanced, 54.4 nCPM)
- ISL2 (ISL LIM homeobox 2): (cell type enhanced, 4.2 nCPM)
- HOXA6 (homeobox A6): (cell type enhanced, 1.8 nCPM)
- FAM167A (family with sequence similarity 167 member A): (cell type enhanced, 6.9 nCPM)
- POU2AF3 (POU class 2 homeobox associating factor 3): (cell type enhanced, 29.5 nCPM)
- USP31 (ubiquitin specific peptidase 31): (cell type enhanced, 208.9 nCPM)
- ROR2 (ROR family WNT receptor 2): (cell type enhanced, 188.5 nCPM)
- MEIS2 (Meis homeobox 2): (cell type enhanced, 1124.9 nCPM)
- TBL1Y (transducin beta like 1 Y-linked): (cell type enhanced, 46.0 nCPM)
- SIM2 (SIM bHLH transcription factor 2): (cell type enhanced, 47.2 nCPM)
- TFCP2L1 (transcription factor CP2 like 1): (cell type enhanced, 568.5 nCPM)
- S1PR5 (sphingosine-1-phosphate receptor 5): (cell type enhanced, 12.0 nCPM)
- CPAMD8 (C3 and PZP like alpha-2-macroglobulin domain containing 8): (cell type enhanced, 101.6 nCPM)
- TNS4 (tensin 4): (cell type enhanced, 289.5 nCPM)
- SHH (sonic hedgehog signaling molecule): (cell type enhanced, 18.0 nCPM)
- CD8B2 (CD8B family member 2): (cell type enhanced, 2.7 nCPM)
- MAB21L3 (mab-21 like 3): (cell type enhanced, 27.7 nCPM)
- HOXA9 (homeobox A9): (cell type enhanced, 35.8 nCPM)

Gene class: Elevated expression in Basal prostatic cells (cell type)
